Transcription factor: RHOXF1 (Rhox homeobox family member 1)
Species: Homo sapiens
Database: ChEA3 tissue library, fibroblast
Content: genes co-expressed with the factor in samples of this tissue

Co-expressed genes (300):
POU4F1, PDX1, HEY1, ZNF768, BARHL2, DUSP15, SPDYC, LBX1, CLEC4F, E2F6P4, NKX2-5, CYP4F32P, RHOXF1P3, CDX2, CBY2, HOXB9, ZNF703, RPS2, RADX, NUP62CL, H2BW1, DADB-110M10.7, XXBAC-BPG32J3.19, HAPLN2, GPR27,
HOXD13, MAGEB18, PRDM13, HMX1, RP6-24A23.6, FOXC1, KRTAP19-1, CKMT1B, NKX2-4, SHISA8, SPINK2, RPL41P2, GSTM3P1, RPL39, AMOT, PRSS30P, TRAV19, FLT4, IGLVIVOR22-1, RPS4X, NHLH2, FOXN4, SMIM45, EN2, GBX1,
CSNK1E, RHOXF1P1, IRS4, RP11-364B14.3, PAN2, TSC22D3, CKMT1A, RPL4, HS6ST2, MAPK15, SLC44A5, H1-0, BEX2, PYGL, EEF1G, CEBPG, AP000936.1, CRYGD, CDC25A, CDC7, RPL29, GPC3, ZNF711, ESX1, EZHIP,
PRRT4, CSAG3, TMEM74B, CD207, ISYNA1, CRYGFP, DIPK1B, RBM11, RAC3, TUBBP5, AC073464.7, KRTAP19-3, OLIG1, EMD, CDT1, PAGE4, HELT, RPL36A, BCOR, SLAIN1, HES4, TOMM20, PARP1, RP11-83M16.4, NOXA1,
CSPG5, MST1, TRAV8-6, ATF4, RP13-346H10.2, MYO3A, FOXRED2, EMX1, OR13Z2P, CEBPA, RP11-44F21.4, MAZ, RPL3, RHPN1, KLHL14, YARS1, MAGEA2, PRR14, CYP4F33P, COQ8A, EXO1, RPL18, MAGEA2B, ANKRD34B, SCGB1D2,
HOOK1, FAM236A, RP11-72M10.8, ZBBX, CKB, HOMER2P1, HMGN1, SYNGR4, HDAC1, DDX17, MNX1, SOWAHA, RNF138, RPL26, CA2, BP-2171C21.4, MST1P2, GOLGA2P7, TRAV18, RPL7A, DUX4L10, DUX4L11, DUX4L14, DUX4L15, DMRT3,
TMUB1, PNMA8A, RPS8, ZNF705B, RPRD1A, RPS6, RP5-862P8.2, NUP210, BMP7, TAS2R2, RP11-392E22.5, VARS2, RPL8, ASNS, PYCR2, ZNF503, COCH, CA8, GDI1, RPS18, DHFR, LRATD2, DERL3, HIC2, CRYGC,
LUZP4, AFDN, CALCB, ZNF24, LHX6, TP73, VAMP8, ZNF204P, ZCCHC12, ABCC8, AL589743.1, MARCKSL1, RP11-489M13.2, RPS9, RPL24, CDS1, ADAMTS13, JAG2, MAPK4, RP6-43L17.2, RP11-1137G4.4, DSC2, COL2A1, KHDRBS1, SESN2,
SCML1, PHGDH, BEX5, C1orf35, ZBED10P, USP1, GRK6, PHF10, CT45A7, DEAF1, RACK1, RPL9, PDXP, FAM90A4P, LRFN1, RPL13, RBBP4, AK2, RP11-160C18.4, SNX10, HNRNPA1, TAF5L, DSG2, SGSM3, MAPK8IP2,
AC006994.3, RP11-23A22.1, PROK2, KB-288A10.19, HAND1, DENND11, RPSA, IFT27, SEPHS2, RASGEF1C, EIF4EBP1, EPB41, REXO1L10P, CDK16, MAGEB2, TIMCC, KNOP1P3, PYGO2, CTA-85E5.7, LMTK1, PRCC, ZCCHC3, PDIA2, PBX2, NCBP2L,
RPS16, RPL36, KCNJ4, FAM90A3, ADCK2, ARRB2, SMIM10L2A, RP5-926E3.1, CPVL, NRARP, RPS15, FGF21, CNPY1, PNMA6A, TRABD, ABCA3, WDR6, MERTK, RPL11, PCP2, DSC3, RP11-432M8.14, NUP133, ZIC2, PRSS50,
SNRNP70, DPYSL5, AC019185.2, RNF40, CSAG2, MYBL2, RPS17, RBBP7, AGTPBP1, GLB1L2, DUS1L, RPL6, H3-3A, RP11-2C24.9, OR8U1, DUSP9, PABPN1, SLC16A9, SERBP1, OR9M1P, CRKL, RPA2, SRSF5, ASPNAT, JPH1
